# resistance to chemicals: decreased (mizoribine monophosphate)

Organism: Candida albicans SC5314
Source: Candida Genome Database phenotype annotations

Genes whose perturbation gives this phenotype (1):
- IMH3 (IMP dehydrogenase): unspecified, unknown ploidy, classical genetics PMID:15665003

Parent terms: is a resistance to chemicals: decreased
